nitronate monooxygenase activity
Pseudomonas aeruginosa PAO1, Gene Ontology annotations

Catalysis of the reaction: ethylnitronate + O2 = acetaldehyde + nitrite.

Identifier: GO:0018580
Synonyms: nitronate:oxygen 2-oxidoreductase (nitrite-forming) activity
Parent terms: is a oxidoreductase activity, acting on single donors with incorporation of molecular oxygen, incorporation of one atom of oxygen (internal monooxygenases or internal mixed function oxidases)
Aspect: molecular function
Evidence codes: IBA biological aspect of ancestor; IDA direct assay; IEA electronic annotation

Genes annotated directly (3):
- PA0660 (hypothetical protein): enables, IEA; IBA
- PA1024 (nitronate monooxygenase): enables, IEA
- PA4202 (hypothetical protein): enables, IDA PMID:25002579; IEA; IBA
